Phenotype: otic epithelium
Species: Danio rerio
Database: ZFIN single-gene phenotypes, by affected structure or process
Description: Is an epithelium of the auditory apparatus.
Identifier: ZFA:0007068
Parent terms: is a epithelium
Child terms with annotated genes: lateral crista (36); lateral crista primordium (7); posterior crista primordium (6); anterior crista primordium (5); posterior crista (21); anterior crista (22); otic sensory epithelium (5)
Aspect: zebrafish anatomy

Genes whose perturbation gives this phenotype (7):
- ext2 (exostosin glycosyltransferase 2): (protruding) ext2<tw25e/tw25e> ZDB-PUB-220914-11
- grhl2b (grainyhead like transcription factor 2b): (decreased thickness) grhl2b<tsu086Gt/tsu086Gt> (AB) ZDB-PUB-110603-18
- atp6v1b2a (ATPase H+ transporting V1 subunit B2a): (hair cell has fewer parts of type hair cell cilium) atp6v1ba<oi9/oi9> ZDB-PUB-240128-1
- gsc (goosecoid): (basal part of cell decreased amount) gsc<x59/x59> ZDB-PUB-161030-12
- cldn7b (claudin 7b): (decreased thickness) cldn7b<ihb255Gt/ihb255Gt> (AB) ZDB-PUB-170824-4; (apical junction complex decreased length) cldn7b<ihb255Gt/ihb255Gt> (AB) ZDB-PUB-170824-4
- foxi1 (forkhead box i1): (decreased distribution) foxi1<em1/em1> ZDB-PUB-170729-6
- six1b (SIX homeobox 1b): (decreased size) six1b<oz1/oz1> ZDB-PUB-190427-4

Further genes annotated to more specific terms (50):
abcc4 ap1b1 atp2b1a camk2g1 cldn3c clrn1 crb2a crb2b crb3a dla emx2 eya1 get1 glulb greb1l hdac6 ift74 igf1ra igf1rb jag1b kars1 kei kif3a kif3b lhfpl5a
lmx1bb loxhd1b mib1 mir15a-1 mko ncoa3 ndrg2 pax8 pdzd7a pi4kb ppargc1a psmc3 ptger4a ptgs1 ptgs2a rbm24a smpx sox10 sparc tbx1 tomt ttll3 ush2a wars1 wdr31
